MP:0000747 muscle weakness
Mus musculus, Enrichr library MGI Mammalian Phenotype 2017

Set type: genes associated with a phenotype

Genes (48):
Pmp22, Ldb3, Aspa, Vcp, Neb, Pex5, Mcm2, Afg3l2, Sacs, Klhl40, Sms, Epm2a, Dnm2, Myh1, Pax7, Hexb, Gars1, Sco2, Cfl2, Psap, Fig4, Cnp, Dmd, Slc34a1, Ppard,
Gaa, Prkab2, Agl, Nfatc3, Musk, Lmna, Cacna1a, Scn8a, Acta1, Ar, Cntf, Ache, Mgrn1, Usp14, Dok7, Ryr1, Dst, Lmod3, Myh4, Fbn2, Lama2, Jsrp1, Scn4a
